# insulin receptor internalization

Organism: Mus musculus
Source: Gene Ontology annotations
Aspect: biological process
Evidence codes: IMP mutant phenotype; ISO sequence orthology; ISS sequence or structural similarity

A receptor-mediated endocytosis process that results in the movement of an insulin receptor from the plasma membrane to the inside of the cell.

Genes annotated directly (4):
- Lmbrd1 (LMBR1 domain containing 1): involved in, IMP PMID:24078630 | acts upstream of or within, IMP PMID:24078630
- Ceacam2 (CEA cell adhesion molecule 2): involved in, ISO
- Cav1 (caveolin 1, caveolae protein): involved in, IMP PMID:27110488
- Ceacam1 (CEA cell adhesion molecule 1): involved in, ISS; ISO

Identifier: GO:0038016
Parent terms: is a receptor internalization
